Organism: Canis lupus familiaris
Source: Gene Ontology annotations
Aspect: molecular function
Evidence codes: IBA biological aspect of ancestor; IEA electronic annotation

Genes annotated directly (3):
- HK1 (hexokinase 1): enables, IBA; IEA
- HK3 (hexokinase 3): enables, IBA; IEA
- GCK (glucokinase): enables, IEA

GO term: mannokinase activity
Catalysis of the reaction: ATP + D-mannose = ADP + D-mannose 6-phosphate.
Identifier: GO:0019158
Parent terms: is a hexokinase activity
